positive regulation of mast cell activation
Gallus gallus, Gene Ontology annotations

Any process that activates or increases the frequency, rate, or extent of mast cell activation.

Identifier: GO:0033005
Parent terms: is a positive regulation of leukocyte activation; is a regulation of mast cell activation
Regulates: positively regulates mast cell activation
Child terms with annotated genes: positive regulation of mast cell activation by Fc-epsilon receptor signaling pathway (1)
Aspect: biological process
Evidence codes: IEA electronic annotation

Genes annotated directly (1):
- CRLF2 (cytokine receptor-like factor 2): involved in, IEA

Further genes annotated to more specific terms (1):
NR4A3
